Relations of Homo sapiens RPS3A in curated interaction databases, through Pathway Commons (part 2 of 2)

RPS3A interacts with RPA3 (BioGRID) [PMID 24332808]; RPAP2 (HPRD) [PMID 16055720]; RPAP3 (HPRD) [PMID 16055720]; RPF2 (BioGRID) [PMID 33961781]; RPL10 (IntAct/BioGRID) [PMID 22939629, 26344197, 26496610]; RPL10A (IntAct/BioGRID) [PMID 22939629, 25901680, 26344197, 29143818, 30021884, 33961781]; RPL10L (IntAct/BioGRID) [PMID 22939629, 25901680, 26344197, 29143818]; RPL11 (IntAct/BioGRID) [PMID 15047060, 22939629, 25901680, 26344197, 29143818, 33961781 and 1 more]; RPL12 (BioGRID) [PMID 22939629, 26344197]; RPL13 (IntAct/BioGRID) [PMID 22939629, 25901680, 26344197, 29143818, 33961781]; RPL13A (IntAct/BioGRID) [PMID 25901680, 26344197, 29143818, 33961781]; RPL14 (IntAct/BioGRID) [PMID 22939629, 25901680, 26344197, 29143818, 33961781]; RPL15 (IntAct/BioGRID) [PMID 22939629, 25901680, 26344197, 29143818, 33961781]; RPL17 (IntAct/BioGRID) [PMID 22939629, 25901680, 26344197, 29143818, 33961781]; RPL18 (IntAct/BioGRID) [PMID 15047060, 22939629, 25901680, 26344197, 29143818, 33961781]; RPL18A (IntAct/BioGRID) [PMID 22939629, 25901680, 26344197, 29143818, 33961781]; RPL19 (IntAct/BioGRID) [PMID 22939629, 25901680, 26344197, 29143818, 33961781, 35271311]; RPL21 (IntAct/BioGRID) [PMID 22939629, 25901680, 26344197, 29143818]; RPL22 (IntAct/BioGRID) [PMID 15047060, 22939629, 25901680, 26344197, 29143818]; RPL23 (IntAct/BioGRID) [PMID 22939629, 25901680, 26344197, 29143818]; RPL23A (IntAct/BioGRID) [PMID 22939629, 25901680, 26344197, 29143818, 33961781]; RPL24 (IntAct/BioGRID) [PMID 22939629, 25901680, 26344197, 29143818]; RPL26 (IntAct/BioGRID) [PMID 25901680, 26344197, 29143818, 33961781]; RPL26L1 (BioGRID) [PMID 33961781]; RPL27 (IntAct/BioGRID) [PMID 22939629, 25901680, 26344197, 29143818, 33961781].
RPS3A interacts with RPL27A (IntAct/BioGRID) [PMID 22939629, 25901680, 26344197, 29143818]; RPL28 (IntAct/BioGRID) [PMID 22863883, 25901680, 26344197, 28514442, 29143818]; RPL29 (IntAct/BioGRID) [PMID 22939629, 25901680, 29143818]; RPL3 (IntAct/BioGRID) [PMID 22939629, 25901680, 26344197, 29143818, 33961781]; RPL30 (IntAct/BioGRID) [PMID 22939629, 25901680, 26344197, 28514442, 29143818]; RPL31 (IntAct/BioGRID) [PMID 22939629, 25901680, 26344197, 29143818, 33961781]; RPL32 (IntAct/BioGRID) [PMID 22939629, 25901680, 26344197, 29143818, 33961781]; RPL34 (IntAct/BioGRID) [PMID 25901680, 26344197, 29143818]; RPL35 (IntAct/BioGRID) [PMID 22939629, 25901680, 26344197, 29143818, 33961781]; RPL35A (IntAct/BioGRID) [PMID 25901680, 26344197, 29143818]; RPL36 (IntAct/BioGRID) [PMID 25901680, 26344197, 29143818, 33961781]; RPL36A (IntAct) [PMID 25901680, 29143818]; RPL37 (IntAct) [PMID 25901680, 29143818]; RPL37A (IntAct/BioGRID) [PMID 22939629, 25901680, 26344197, 28514442, 29143818, 33961781]; RPL38 (IntAct/BioGRID) [PMID 25901680, 26344197, 29143818]; RPL39 (IntAct/BioGRID) [PMID 25901680, 26344197, 29143818]; RPL4 (IntAct/BioGRID) [PMID 22939629, 25901680, 26344197, 29143818, 33961781, 35271311]; RPL41 (IntAct) [PMID 25901680, 29143818]; RPL5 (IntAct/BioGRID/HPRD) [PMID 16263121, 22939629, 25901680, 26344197, 29143818, 35271311]; RPL6 (IntAct/BioGRID) [PMID 22939629, 25901680, 26344197, 29143818]; RPL7 (IntAct/BioGRID/HPRD) [PMID 15047060, 16263121, 22939629, 25901680, 26344197, 29143818]; RPL7A (IntAct/BioGRID) [PMID 15047060, 22939629, 25901680, 26344197, 29143818, 33961781]; RPL7L1 (BioGRID) [PMID 33961781]; RPL8 (IntAct/BioGRID) [PMID 22939629, 25901680, 26186194, 26344197, 29143818, 33961781]; RPL9 (IntAct/BioGRID) [PMID 22939629, 25901680, 26344197, 29143818].
RPS3A interacts with RPL9P7 (IntAct/BioGRID) [PMID 22939629, 25901680, 26344197, 29143818]; RPL9P8 (IntAct/BioGRID) [PMID 22939629, 25901680, 26344197, 29143818]; RPLP0 (IntAct/BioGRID/HPRD) [PMID 15047060, 16263121, 22939629, 26344197, 33961781, 35831314]; RPLP0P6 (BioGRID) [PMID 22939629]; RPLP1 (IntAct/BioGRID) [PMID 15047060, 22939629, 26344197]; RPLP2 (BioGRID) [PMID 22939629, 26344197]; RPS10 (IntAct/BioGRID) [PMID 15047060, 22863883, 22939629, 25901680, 26344197, 29143818 and 2 more]; RPS11 (IntAct/BioGRID) [PMID 22939629, 25901680, 26344197, 29143818, 33961781, 35271311]; RPS12 (IntAct/BioGRID) [PMID 15047060, 22863883, 22939629, 26344197, 29143818, 33961781 and 1 more]; RPS13 (IntAct/BioGRID) [PMID 15047060, 22863883, 22939629, 25901680, 26344197, 29143818 and 1 more]; RPS14 (IntAct/BioGRID) [PMID 22863883, 22939629, 25901680, 26344197, 28514442, 29143818 and 3 more]; RPS15 (IntAct/BioGRID) [PMID 22939629, 25901680, 26344197, 29143818, 33961781, 35831314]; RPS15A (IntAct/BioGRID) [PMID 22863883, 22939629, 25901680, 26344197, 29143818, 35831314]; RPS16 (IntAct/BioGRID) [PMID 22863883, 22939629, 25901680, 26344197, 29143818, 33961781 and 1 more]; RPS17 (IntAct/BioGRID) [PMID 22863883, 22939629, 25901680, 29143818, 35831314]; RPS18 (IntAct/BioGRID) [PMID 15047060, 22863883, 25901680, 26344197, 29143818, 33961781]; RPS19 (IntAct/BioGRID) [PMID 15047060, 22863883, 22939629, 25901680, 26344197, 29143818 and 2 more]; RPS2 (IntAct/BioGRID) [PMID 22863883, 22939629, 25901680, 26186194, 26344197, 28514442 and 3 more]; RPS20 (IntAct/BioGRID) [PMID 22863883, 22939629, 25901680, 26344197, 29143818, 33961781 and 2 more]; RPS21 (IntAct/BioGRID) [PMID 22863883, 22939629, 25901680, 29143818, 35831314]; RPS23 (IntAct/BioGRID) [PMID 22863883, 22939629, 25901680, 26344197, 29143818, 35831314]; RPS24 (IntAct/BioGRID) [PMID 15047060, 22863883, 22939629, 25901680, 29143818, 33961781 and 1 more]; RPS25 (IntAct/BioGRID) [PMID 22863883, 22939629, 25901680, 26344197, 29143818, 33961781 and 1 more]; RPS26 (IntAct/BioGRID) [PMID 22863883, 22939629, 25901680, 26344197, 29143818]; RPS27 (IntAct/BioGRID) [PMID 22863883, 25901680, 26344197, 29143818, 35831314].
RPS3A interacts with RPS27A (IntAct/BioGRID) [PMID 22939629, 25901680, 29143818]; RPS27L (BioGRID) [PMID 22939629]; RPS28 (IntAct/BioGRID) [PMID 22863883, 25901680, 29143818, 33961781]; RPS29 (IntAct/BioGRID) [PMID 22863883, 25901680, 29143818]; RPS3 (IntAct/BioGRID) [PMID 22863883, 22939629, 25901680, 26344197, 29143818, 33961781 and 1 more]; RPS4X (IntAct/BioGRID/HPRD) [PMID 15047060, 16263121, 22863883, 22939629, 25901680, 26344197 and 2 more]; RPS4Y2 (BioGRID) [PMID 33961781]; RPS5 (IntAct/BioGRID) [PMID 22863883, 22939629, 25901680, 26344197, 29143818, 33961781 and 1 more]; RPS6 (IntAct/BioGRID/HPRD) [PMID 16263121, 22863883, 22939629, 25901680, 26344197, 29143818 and 3 more]; RPS6KB2 (BioGRID) [PMID 25324306, 30320934]; RPS7 (IntAct/BioGRID) [PMID 15047060, 22863883, 25901680, 26344197, 29143818, 35831314]; RPS8 (IntAct/BioGRID) [PMID 15047060, 22863883, 22939629, 25901680, 26186194, 26344197 and 3 more]; RPS9 (IntAct/BioGRID) [PMID 15047060, 17461779, 22863883, 22939629, 25901680, 26344197 and 3 more]; RPSA (IntAct/BioGRID/HPRD) [PMID 15047060, 16263121, 22863883, 22939629, 25901680, 29143818 and 2 more]; RPSA2 (BioGRID) [PMID 33961781]; RRP12 (BioGRID) [PMID 33961781]; RRP1B (IntAct) [PMID 20926688]; RRP8 (BioGRID) [PMID 33961781]; RRS1 (IntAct/BioGRID) [PMID 28514442, 33961781]; RSL1D1 (BioGRID) [PMID 33961781]; RUVBL1 (BioGRID) [PMID 35831314]; SAP18 (IntAct/BioGRID/HPRD) [PMID 16169070]; SART3 (IntAct/BioGRID) [PMID 28514442]; SEC61B (BioGRID) [PMID 35271311]; SERBP1 (BioGRID) [PMID 34079125].
RPS3A interacts with SERF2 (HPRD) [PMID 16263121]; SFN (BioGRID) [PMID 17361185]; SGK1 (IntAct) [PMID 17353931]; SIRT6 (BioGRID) [PMID 34244565]; SIRT7 (BioGRID) [PMID 22586326]; SLC25A4 (BioGRID) [PMID 22939629]; SLC25A5 (BioGRID) [PMID 22939629]; SMAD2 (IntAct) [PMID 20195357]; SMARCA5 (BioGRID) [PMID 35831314]; SMARCC1 (BioGRID/HPRD) [PMID 16055720, 35831314]; SMURF1 (BioGRID) [PMID 23184937]; SNAI1 (BioGRID) [PMID 29331416]; SNCA (BioGRID) [PMID 36634849]; SND1 (BioGRID) [PMID 22863883]; SNIP1 (BioGRID) [PMID 30404004]; SNRNP70 (BioGRID) [PMID 29802200]; SOD2 (IntAct/BioGRID/HPRD) [PMID 16169070]; SOX2 (BioGRID) [PMID 21280222]; SPOP (BioGRID) [PMID 32905556]; SPRTN (BioGRID) [PMID 33567341]; SPTAN1 (HPRD) [PMID 16263121]; SPTBN1 (IntAct/BioGRID) [PMID 30021884]; SREK1 (BioGRID) [PMID 33961781]; SRP19 (BioGRID) [PMID 35271311]; SRP68 (BioGRID) [PMID 35271311].
RPS3A interacts with SRP72 (BioGRID) [PMID 35271311]; SRP9 (BioGRID) [PMID 35271311]; SRPK2 (BioGRID) [PMID 33961781]; SRRM2 (BioGRID) [PMID 16159877]; SRSF3 (BioGRID) [PMID 33961781]; SRSF5 (BioGRID) [PMID 33961781]; SRSF6 (BioGRID) [PMID 33961781]; SRSF7 (HPRD) [PMID 16055720]; SSB (BioGRID) [PMID 35271311]; SSR1 (BioGRID) [PMID 34079125]; SSRP1 (IntAct) [PMID 15047060]; STAU1 (IntAct/BioGRID) [PMID 15303970, 30948266, 33961781]; STAU2 (BioGRID) [PMID 33961781]; STIP1 (BioGRID) [PMID 33239621]; SURF6 (BioGRID) [PMID 33961781]; SUZ12 (IntAct) [PMID 35016035]; SYNCRIP (BioGRID) [PMID 35831314]; TARDBP (BioGRID) [PMID 20020773]; TCP1 (HPRD) [PMID 16263121]; TFCP2 (BioGRID) [PMID 31501420]; TGFB1 (BioGRID) [PMID 27684187]; TGFBR2 (BioGRID) [PMID 28443643]; THAP7 (BioGRID) [PMID 26186194]; THRAP3 (BioGRID/HPRD) [PMID 16055720, 35831314]; TLX1 (IntAct/BioGRID) [PMID 35140242].
RPS3A interacts with TMPO (BioGRID) [PMID 28902428]; TNFAIP8L1 (BioGRID) [PMID 35152003]; TNPO1 (IntAct/BioGRID) [PMID 15047060, 35831314]; TNPO3 (BioGRID) [PMID 35831314]; TOE1 (IntAct/BioGRID/HPRD) [PMID 16169070]; TOP2A (BioGRID) [PMID 35271311]; TP53 (BioGRID) [PMID 23443559, 25144556, 31152661]; TPM3 (HPRD) [PMID 16263121]; TPT1 (IntAct) [PMID 27607350]; TRAF6 (IntAct) [PMID 17353931]; TRIM25 (BioGRID) [PMID 29117863]; TRIM26 (BioGRID) [PMID 33869196]; TRIM28 (BioGRID) [PMID 29955894]; TRIM31 (BioGRID) [PMID 34650049]; TRIM37 (BioGRID) [PMID 33194618]; TRIM67 (BioGRID) [PMID 36215168]; TSR1 (BioGRID) [PMID 22863883, 33961781, 35271311, 35831314]; TTF1 (BioGRID) [PMID 33961781]; TUBA1A (IntAct/BioGRID) [PMID 15047060, 34079125]; TUBA1B (BioGRID) [PMID 35831314]; TUBA4A (BioGRID) [PMID 34079125]; TUBB (IntAct) [PMID 15047060]; TUBB4B (BioGRID) [PMID 35831314]; TUBG1 (BioGRID) [PMID 23443559]; TUBGCP4 (BioGRID) [PMID 23443559].
RPS3A interacts with TXN2 (IntAct/BioGRID) [PMID 30021884]; U2AF2 (IntAct/BioGRID) [PMID 28514442]; UBA1 (HPRD) [PMID 16263121]; UBA52 (IntAct) [PMID 25901680, 29143818]; UBB (IntAct) [PMID 15047060]; UBE2I (BioGRID) [PMID 19596686]; UBE2M (BioGRID) [PMID 28581483]; UBL4A (BioGRID) [PMID 23246001]; UBQLN1 (BioGRID) [PMID 33277362]; UBQLN2 (BioGRID) [PMID 30442662]; UFL1 (BioGRID) [PMID 32807901]; UPF1 (BioGRID) [PMID 33961781]; URI1 (HPRD) [PMID 16055720]; USP10 (BioGRID) [PMID 29395067]; USP15 (BioGRID) [PMID 35831314]; USP40 (BioGRID) [PMID 35605301]; USP9X (BioGRID) [PMID 35831314]; UTP23 (BioGRID) [PMID 33961781]; VARS1 (BioGRID) [PMID 35831314]; VCAM1 (IntAct/BioGRID) [PMID 19738201, 22623428]; VCP (BioGRID) [PMID 23443559, 35562734, 35831314]; VDAC1 (IntAct) [PMID 15047060]; VDAC2 (IntAct/HPRD) [PMID 15047060]; VDAC3 (IntAct) [PMID 15047060]; VHL (BioGRID) [PMID 21942715, 23612971].
RPS3A interacts with VIM (IntAct) [PMID 15047060]; VRK1 (BioGRID) [PMID 28927264]; VRK3 (BioGRID) [PMID 28927264]; WBP2 (HPRD) [PMID 16055720]; WDR46 (BioGRID) [PMID 28514442, 33961781]; WDR77 (BioGRID) [PMID 28977470]; WWP2 (BioGRID) [PMID 31048545]; XPO1 (BioGRID/HPRD) [PMID 16263121, 26673895]; YAF2 (BioGRID) [PMID 27684187]; YAP1 (BioGRID) [PMID 31501420]; YBX1 (IntAct/BioGRID/HPRD) [PMID 15047060, 16055720, 33961781, 35831314]; YBX2 (BioGRID) [PMID 33961781]; YBX3 (BioGRID) [PMID 33961781]; ZBTB38 (IntAct/BioGRID) [PMID 28514442]; ZBTB48 (IntAct/BioGRID) [PMID 28514442]; ZC3H18 (IntAct/BioGRID) [PMID 29298432]; ZC3H3 (BioGRID) [PMID 26186194]; ZC3HAV1 (IntAct/BioGRID) [PMID 28514442, 29395067, 33961781]; ZCCHC3 (BioGRID) [PMID 33961781]; ZCCHC9 (BioGRID) [PMID 33961781]; ZCRB1 (IntAct/BioGRID) [PMID 28514442, 33961781]; ZEB1 (BioGRID) [PMID 34462429]; ZFP36L2 (BioGRID) [PMID 29449217]; ZKSCAN8 (BioGRID) [PMID 33961781]; ZMYND8 (BioGRID) [PMID 25593309].
RPS3A interacts with ZNF2 (IntAct/BioGRID) [PMID 28514442]; ZNF22 (IntAct/BioGRID) [PMID 26186194, 28514442, 33961781]; ZNF317 (BioGRID) [PMID 26186194]; ZNF324B (IntAct/BioGRID) [PMID 28514442]; ZNF346 (BioGRID) [PMID 33961781]; ZNF512 (IntAct/BioGRID) [PMID 28514442, 33961781]; ZNF668 (BioGRID) [PMID 33961781]; ZNF689 (BioGRID) [PMID 33961781]; ZNF770 (BioGRID) [PMID 33961781]; ZRANB1 (BioGRID) [PMID 35944360].
RPS3A is in a complex with ACTA2 (CORUM) [PMID 12777385]; ACTG2 (CORUM) [PMID 12777385]; BRIX1 (CORUM) [PMID 12777385]; DDX21 (CORUM) [PMID 12777385]; DHX9 (CORUM) [PMID 12777385]; EBNA1BP2 (CORUM) [PMID 12777385]; EEF1A1 (CORUM) [PMID 12777385]; EEF2 (CORUM) [PMID 12777385]; FAU (IntAct/CORUM) [PMID 14681386, 14681455, 15883184, 25901680, 30075139]; FBL (CORUM) [PMID 12777385]; GNL3 (CORUM) [PMID 12777385]; H1-10 (CORUM) [PMID 12777385]; H1-3 (CORUM) [PMID 12777385]; H2BC14 (CORUM) [PMID 12777385]; HNRNPA1 (CORUM) [PMID 12777385]; HNRNPM (CORUM) [PMID 12777385]; HNRNPU (CORUM) [PMID 12777385]; IGF2BP1 (CORUM) [PMID 12777385]; ILF2 (CORUM) [PMID 12777385]; ILF3 (CORUM) [PMID 12777385]; LUC7L2 (CORUM) [PMID 12777385]; LYAR (CORUM) [PMID 12777385]; MYBBP1A (CORUM) [PMID 12777385]; NAP1L1 (CORUM) [PMID 12777385]; NCL (CORUM) [PMID 12777385].
RPS3A is in a complex with NOLC1 (CORUM) [PMID 12777385]; NOP56 (CORUM) [PMID 12777385]; NOP58 (CORUM) [PMID 12777385]; NPM1 (CORUM) [PMID 12777385]; PWP1 (CORUM) [PMID 12777385]; RACK1 (IntAct) [PMID 14681455, 25901680, 30075139]; RBM28 (CORUM) [PMID 12777385]; RNA18S5 (IntAct) [PMID 14681455, 25901680, 30075139]; RPL10 (CORUM) [PMID 12777385, 14681386]; RPL10A (CORUM) [PMID 12777385, 14681386]; RPL11 (CORUM) [PMID 12777385, 14681386]; RPL12 (CORUM) [PMID 12777385, 14681386]; RPL13 (CORUM) [PMID 12777385, 14681386]; RPL13A (CORUM) [PMID 12777385, 14681386]; RPL14 (CORUM) [PMID 12777385, 14681386]; RPL15 (CORUM) [PMID 12777385, 14681386]; RPL17 (CORUM) [PMID 12777385, 14681386]; RPL18 (CORUM) [PMID 12777385, 14681386]; RPL18A (CORUM) [PMID 12777385, 14681386]; RPL19 (CORUM) [PMID 12777385, 14681386]; RPL21 (CORUM) [PMID 12777385, 14681386]; RPL22 (CORUM) [PMID 12777385, 14681386]; RPL23 (CORUM) [PMID 12777385, 14681386]; RPL23A (CORUM) [PMID 12777385, 14681386]; RPL24 (CORUM) [PMID 12777385, 14681386].
RPS3A is in a complex with RPL26 (CORUM) [PMID 12777385, 14681386]; RPL27 (CORUM) [PMID 12777385, 14681386]; RPL27A (CORUM) [PMID 12777385, 14681386]; RPL28 (CORUM) [PMID 12777385, 14681386]; RPL29 (CORUM) [PMID 12777385, 14681386]; RPL3 (CORUM) [PMID 12777385, 14681386]; RPL30 (CORUM) [PMID 12777385, 14681386]; RPL31 (CORUM) [PMID 12777385, 14681386]; RPL32 (CORUM) [PMID 12777385, 14681386]; RPL34 (CORUM) [PMID 14681386]; RPL35 (CORUM) [PMID 12777385, 14681386]; RPL35A (CORUM) [PMID 12777385, 14681386]; RPL36 (CORUM) [PMID 12777385, 14681386]; RPL36A (CORUM) [PMID 12777385, 14681386]; RPL37 (CORUM) [PMID 14681386]; RPL37A (CORUM) [PMID 12777385, 14681386]; RPL38 (CORUM) [PMID 14681386]; RPL39 (CORUM) [PMID 12777385, 14681386]; RPL4 (CORUM) [PMID 12777385, 14681386]; RPL41 (CORUM) [PMID 14681386]; RPL5 (CORUM) [PMID 12777385, 14681386]; RPL6 (CORUM) [PMID 12777385, 14681386]; RPL7 (CORUM) [PMID 12777385, 14681386]; RPL7A (CORUM) [PMID 12777385, 14681386]; RPL8 (CORUM) [PMID 12777385, 14681386].
RPS3A is in a complex with RPL9 (CORUM) [PMID 12777385, 14681386]; RPL9P7 (CORUM) [PMID 12777385, 14681386]; RPL9P8 (CORUM) [PMID 12777385, 14681386]; RPLP0 (CORUM) [PMID 12777385, 14681386]; RPLP1 (CORUM) [PMID 12777385, 14681386]; RPLP2 (CORUM) [PMID 12777385, 14681386]; RPS10 (IntAct/CORUM) [PMID 14681386, 14681455, 15883184, 25901680, 30075139]; RPS11 (IntAct/CORUM) [PMID 12777385, 14681386, 14681455, 15883184, 25901680, 30075139]; RPS12 (IntAct/CORUM) [PMID 12777385, 14681386, 14681455, 15883184, 25901680, 30075139]; RPS13 (IntAct/CORUM) [PMID 12777385, 14681386, 14681455, 15883184, 25901680, 30075139]; RPS14 (IntAct/CORUM) [PMID 12777385, 14681386, 14681455, 15883184, 25901680, 30075139]; RPS15 (IntAct/CORUM) [PMID 12777385, 14681386, 14681455, 15883184, 25901680, 30075139]; RPS15A (IntAct/CORUM) [PMID 12777385, 14681386, 14681455, 15883184, 25901680, 30075139]; RPS16 (IntAct/CORUM) [PMID 12777385, 14681386, 14681455, 15883184, 25901680, 30075139]; RPS17 (IntAct/CORUM) [PMID 12777385, 14681386, 14681455, 15883184, 25901680, 30075139]; RPS18 (IntAct/CORUM) [PMID 12777385, 14681386, 14681455, 15883184, 25901680, 30075139]; RPS19 (IntAct/CORUM) [PMID 14681386, 14681455, 15883184, 25901680, 30075139]; RPS2 (IntAct/CORUM) [PMID 12777385, 14681386, 14681455, 15883184, 25901680, 30075139]; RPS20 (IntAct/CORUM) [PMID 14681386, 14681455, 15883184, 25901680, 30075139]; RPS21 (IntAct/CORUM) [PMID 14681386, 14681455, 15883184, 25901680, 30075139]; RPS23 (IntAct/CORUM) [PMID 12777385, 14681386, 14681455, 15883184, 25901680, 30075139]; RPS24 (IntAct/CORUM) [PMID 12777385, 14681386, 14681455, 15883184, 25901680, 30075139]; RPS25 (IntAct/CORUM) [PMID 14681386, 14681455, 15883184, 25901680, 30075139]; RPS26 (IntAct/CORUM) [PMID 14681386, 14681455, 15883184, 25901680, 30075139]; RPS27 (CORUM) [PMID 14681386].
RPS3A is in a complex with RPS27A (IntAct/CORUM) [PMID 14681386, 14681455, 15883184, 25901680, 30075139]; RPS28 (IntAct/CORUM) [PMID 14681386, 14681455, 15883184, 25901680, 30075139]; RPS29 (IntAct/CORUM) [PMID 12777385, 14681386, 14681455, 15883184, 25901680, 30075139]; RPS3 (IntAct/CORUM) [PMID 14681386, 14681455, 15883184, 25901680, 30075139]; RPS4X (CORUM) [PMID 14681386, 15883184]; RPS4Y1 (CORUM) [PMID 14681386]; RPS5 (IntAct/CORUM) [PMID 14681386, 14681455, 15883184, 25901680, 30075139]; RPS6 (IntAct/CORUM) [PMID 12777385, 14681386, 14681455, 15883184, 25901680, 30075139]; RPS7 (IntAct/CORUM) [PMID 12777385, 14681386, 14681455, 15883184, 25901680, 30075139]; RPS8 (IntAct/CORUM) [PMID 12777385, 14681386, 14681455, 15883184, 25901680, 30075139]; RPS9 (IntAct/CORUM) [PMID 12777385, 14681386, 14681455, 15883184, 25901680, 30075139]; RPSA (IntAct/CORUM) [PMID 14681386, 14681455, 15883184, 25901680, 30075139]; RSL1D1 (CORUM) [PMID 12777385]; SCYL2 (CORUM) [PMID 12777385]; SLC25A5 (CORUM) [PMID 12777385]; SNU13 (CORUM) [PMID 12777385]; SRP14 (CORUM) [PMID 12777385]; SRPK1 (CORUM) [PMID 12777385]; TCOF1 (CORUM) [PMID 12777385]; TOP1 (CORUM) [PMID 12777385]; TUBA1A (CORUM) [PMID 12777385]; TUBB1 (CORUM) [PMID 12777385]; TUFM (CORUM) [PMID 12777385]; U2AF1 (CORUM) [PMID 12777385]; U2AF2 (CORUM) [PMID 12777385].
RPS3A is in a complex with UBA52 (CORUM) [PMID 14681386]; YBX1 (CORUM) [PMID 12777385].